Organism: Rattus norvegicus
Source: Rat Genome Database Pathway Ontology annotations
Evidence codes: ISO sequence orthology

Genes annotated directly: ISO from SMPDB (20):
- F2 (coagulation factor II, thrombin)
- Col1a1 (collagen type I alpha 1 chain)
- F13a1 (coagulation factor XIII A1 chain)
- Vkorc1 (vitamin K epoxide reductase complex, subunit 1)
- Fgg (fibrinogen gamma chain)
- Plg (plasminogen)
- F10 (coagulation factor X)
- F13b (coagulation factor XIII B chain)
- F11 (coagulation factor XI)
- Fga (fibrinogen alpha chain)
- Fgb (fibrinogen beta chain)
- Plat (plasminogen activator, tissue type)
- F5 (coagulation factor V)
- F3 (coagulation factor III, tissue factor)
- F7 (coagulation factor VII)
- F8 (coagulation factor VIII)
- Klkb1 (kallikrein B1)
- Ggcx (gamma-glutamyl carboxylase)
- F9 (coagulation factor IX)
- F12 (coagulation factor XII)

Pathway: acenocoumarol pharmacodynamics pathway
The pathway of acenocoumarol-target interaction and of the biochemical or physiological responses to drug. Acenocoumarol is used as anticoagulant that antagonizes the vitamin K dependent clotting pathway. Genetic variations can cause differences in the response of the organism to the drug.
Identifier: PW:0001600
Parent terms: is a acenocoumarol drug pathway
